# RLF (RLF zinc finger)

Organism: Homo sapiens
Source: ChEA3 tissue library, endocrine glands
Content: genes co-expressed with the factor in samples of this tissue

Co-expressed genes (300):
ARL5B, RP11-393I2.2, RASAL2, ADNP2, GEM, PPP1R15A, MXD1, ZNF35, HMGB1P14, LCORL, ELL, WDR49, TEX10, NUP58, RBM15, MARK2P8, NEU1, CTD-2540L5.9, ADAM20, MTND5P26, RP11-392O18.2, CCNT1, KYAT1, ZNF654, NUFIP2,
ATG14, MTND4P32, KPNA4, MAP3K19, ZNF878, NEMP1, SIRT1, MYSM1, RP11-767N6.2, TMEM38B, RPL12P24, PUM1, M6PR, TCF24, ZBTB11, RPL21P121, DDX6, CBX5P1, RNF114, RBM27, ZNF207, TRPM7, TET3, HEXB, OSTM1,
ZFYVE26, ZNF317, ZNF441, PLD6, ZSCAN20, RP11-18B3.2, SRP72P2, RPL7AP65, LY96, CBL, ZNF670, RAB8B, CTBP2P8, UBR4, OVGP1, ZBTB34, POU5F1P4, ZFYVE1, LAMP2, RBM24, SEC61A2, CELF1, ZNF292, TAF9, GLA,
GAS2L3, CHD1, RP11-737O24.3, DLX2, RP11-575G13.2, UBXN7, ZNF322P1, ADAM21, SNAPC1, CHRM4, ATP6V0D1, ALKBH1, COX6A1P2, MFAP3, LIN54, SRFBP1, RP11-14I17.1, POLR3D, SLC7A5P2, RP4-814D15.1, RELT, CTD-2410N18.5, MTCYBP32, FOXN2, PPM1D,
GAPVD1, TMPRSS15, ODC1, SAMD8, B3GNT5, RRAGD, SLC3A2, ILRUN, ARL8B, HRH1, POU2F1, USP36, MEX3C, RP11-18B3.3, LSMEM1, PI4K2A, RP11-456P18.2, ZNF473, KLHL11, SOCS4, ADCY10, EAF1, TATDN1P1, ZNF300, SCML1,
WNT16, RP11-45M22.4, MIPEPP1, AGFG1, SBNO1, SHOX2, SNX8, NUP153, PPT1, RP11-529H22.1, AP5Z1, ELK1, CREBRF, MTCO3P19, MKLN1, MTATP6P19, PLEKHF2, ZNF887P, RP11-1070B7.3, RP11-156P1.2, ZNF695, PPM1AP1, MIMS1, MAGEA2, ATP6V1B2,
SLC7A5P1, SLC19A2, OCLM, MARK2P17, C4orf46, LINGO3, AC006539.3, IFRD1, GAD2, ETF1, NFIL3, GPR3, RALGAPA1P1, PEA15, FUBP1, RCOR1, YES1, RRN3, ZNF281, PPP2R2A, AC004945.1, CKS1BP3, ZNF433, AC007279.2, RPL23AP30,
WDR26, AKAP17BP, TUFT1, TAF5, FERP1, TSC1, TFAP2E, TMBIM6, ZBED6, RPS26P6, DMRTA1, CCNT2, CBARP, C5orf34, MOB1A, FAM53C, FERMT2, AC006355.3, VAPA, RB1CC1, RP11-201O14.1, MAGEA3, LZTFL1, MAFG, DOHH,
FANCB, BLZF1, SKIL, NPM1P26, MTCO2P19, CLTC, DYRK3, PEX13, RP11-635N19.2, ZSWIM6, DIAPH3, QSOX2, AOC2, UTP20, NFKBIB, RP11-544O24.2, VPS18, KRASP1, KLHL26, HIF1A, RP11-157K17.5, TAF2, RP11-235P11.1, SCYL2, AL590235.1,
PAQR3, RP11-225N10.3, KLHL15, FREY1, CBX3P5, ATAD2, RLIM, RBM48P1, LATS2, AC092641.2, ADAM11, TOP3A, DNA2, RRAGC, ATP6V0E1, DIP2B, NPAT, AC007919.18, RP11-397P13.6, LYPD1, AP004290.1, GNL2, EIF5A2, NCR3LG1, RAD18,
GCNT7, THAP1, VPS26C, ASH1L, TRPC4, RBBP5, CDK2, RP11-417N10.3, MIA, GS1-124K5.12, PRDX3P3, TAF4B, TNFSF9, LGALS8, SMCR8, PNRC2P1, SLC23A1, ARL13B, HECTD2, RAD17P2, RP11-101O6.2, RNF185, CTNS, ZBTB40, KIF24,
SGPP1, PSMA2P1, HMGB1P7, SPTLC1P1, CLK3P2, AC010240.2, NOC3L, SDCBP, ZNF367, CTD-2269E23.2, ERF, GPC5, MAGEC2, BRAF, UAP1L1, GNG12, SLC35A2, POU4F3, DNTTIP2, CCDC83, CLCF1, ZKSCAN8, GBA1, HNRNPK, MAP7D2
